Organism: Homo sapiens
Source: miEAA, miRPathDB GO Molecular function mature

microRNAs (17):
- hsa-miR-140-5p
- hsa-miR-144-3p
- hsa-miR-148a-3p
- hsa-miR-155-5p
- hsa-miR-181a-2-3p
- hsa-miR-181a-5p
- hsa-miR-221-3p
- hsa-miR-31-5p
- hsa-miR-4652-3p
- hsa-miR-4700-3p
- hsa-miR-4743-3p
- hsa-miR-515-3p
- hsa-miR-519e-3p
- hsa-miR-584-3p
- hsa-miR-6805-5p
- hsa-miR-6886-3p
- hsa-miR-96-5p

microRNA set: protein kinase inhibitor activity
